Phenotype: Decreased cranial base ossification
Species: Homo sapiens
Database: Human Phenotype Ontology gene annotations
Identifier: HP:0005451
Parent terms: is a Decreased skull ossification

Genes with this phenotype in their diseases (1):
- COL2A1 (collagen type II alpha 1 chain): Torrance type platyspondylic dysplasia (OMIM:151210)
